# THROMBIN ALFA

Organism: Homo sapiens
Source: Harmonizome dataset DGIdb Drug Targets 2026
Set type: drug
Association: protein-drug associations by data aggregation and curation
Measurement: association by data aggregation

Genes (21):
- DES (desmin)
- SERPINA5 (serpin family A member 5)
- A2M (alpha-2-macroglobulin)
- F2R (coagulation factor II thrombin receptor)
- TPSAB1 (tryptase alpha/beta 1)
- CAST (calpastatin)
- ITGA2B (integrin subunit alpha 2b)
- CD38 (CD38 molecule)
- COL18A1 (collagen type XVIII alpha 1 chain)
- F11 (coagulation factor XI)
- HPSE (heparanase)
- FOS (Fos proto-oncogene, AP-1 transcription factor subunit)
- LIF (LIF interleukin 6 family cytokine)
- CCN2 (cellular communication network factor 2)
- IFNG (interferon gamma)
- ITGAL (integrin subunit alpha L)
- FAS (Fas cell surface death receptor)
- TGM2 (transglutaminase 2)
- IGF1R (insulin like growth factor 1 receptor)
- ROCK2 (Rho associated coiled-coil containing protein kinase 2)
- MYC (MYC proto-oncogene, bHLH transcription factor)

Link: https://dgidb.org/results?searchType=drug&searchTerms=THROMBIN ALFA
